Organism: Rattus norvegicus
Source: Alliance of Genome Resources disease annotations
Evidence codes: IAGP association of genotype and phenotype; IDA direct assay; IEA electronic annotation; IEP expression pattern; IMP mutant phenotype

Associated genes (23):
- Cyp1a1 (cytochrome P450, family 1, subfamily a, polypeptide 1): marker, IEP PMID:8502229
- Bcl2 (BCL2, apoptosis regulator): marker, IEP PMID:26459859
- Hbb-bt (hemoglobin, beta adult t chain): implicated via orthology, IEA based on HBB (Hsa)
- Hbbl1 (hemoglobin subunit beta like 1): implicated via orthology, IEA based on HBB (Hsa)
- F7 (coagulation factor VII): marker, IEP PMID:14724430
- Ccl25 (C-C motif chemokine ligand 25): marker, IEP PMID:18592157
- Hgf (hepatocyte growth factor): implicated via orthology, IEA based on HGF (Hsa)
- Hmbs (hydroxymethylbilane synthase): marker, IEP PMID:3963818
- Abcc2 (ATP binding cassette subfamily C member 2): marker, IEP PMID:8662992 | implicated, IDA PMID:16899240 | implicated via orthology, IEA based on ABCC2 (Hsa)
- Hmox1 (heme oxygenase 1): implicated, IMP PMID:19646271
- Rbp4 (retinol binding protein 4): marker via orthology, IEA based on RBP4 (Hsa)
- Ugt1a1 (UDP glucuronosyltransferase family 1 member A1): implicated, IAGP PMID:15753292; IAGP PMID:20323028; IAGP (Ugt1a1<j>) PMID:15753292; 1 more | implicated via orthology, IEA based on UGT1A1 (Hsa)
- Adipoq (adiponectin, C1Q and collagen domain containing): marker via orthology, IEA based on ADIPOQ (Hsa)
- Blvra (biliverdin reductase A): implicated via orthology, IEA based on BLVRA (Hsa)
- G6pd (glucose-6-phosphate dehydrogenase): implicated via orthology, IEA based on G6PD (Hsa)
- Calb1 (calbindin 1): marker, IEP PMID:12204357
- Icam1 (intercellular adhesion molecule 1): marker, IEP PMID:19034056
- Sod2 (superoxide dismutase 2): implicated via orthology, IEA based on SOD2 (Hsa)
- Alas2 (5'-aminolevulinate synthase 2): marker, IEP PMID:8351413
- Hbb-b1 (hemoglobin, beta adult major chain): implicated via orthology, IEA based on HBB (Hsa)
- Slco1b2 (solute carrier organic anion transporter family member 1B2): implicated via orthology, IEA based on SLCO1B1 (Hsa), SLCO1B3 (Hsa) | implicated, IMP PMID:32528832; IMP (Slco1b2<em1Myliu>) PMID:32528832
- Cyp1a2 (cytochrome P450, family 1, subfamily a, polypeptide 2): marker, IEP PMID:18442205; IEP PMID:8502229
- Abcc3 (ATP binding cassette subfamily C member 3): marker, IEP PMID:16543292

Further genes annotated to more specific terms (31):
Add2, Adm, Alb, Ank1, Ccl2, Cd14, Cfh, Epb42, Gpt, Hmgb1, Irf5, Klf1, Lbp, Pcna, Rdx, Slc4a1, Slc4a10, Slc4a11, Slc4a2, Slc4a3, Slc4a4, Slc4a5, Slc4a7, Slc4a8, Slc4a9,
Slco1a1, Slco1a4, Spta1, Sptb, Ucp2, Vps33b

Disease: bilirubin metabolic disorder
An inherited metabolic disorder that involves elevated levels of bilirubin resulting from disruption of bilirubin metabolism.
Identifier: DOID:2741
Synonyms: bilirubinemia; bilirubinemias; hyperbilirubinaemia; hyperbilirubinemia; hyperbilirubinemias
Parent terms: is a inherited metabolic disorder; is a Pathologic Processes
Child terms with annotated genes: Gilbert syndrome (1); Crigler-Najjar syndrome (1); Neonatal Hyperbilirubinemia (6); Jaundice (28); Hereditary Hyperbilirubinemia (6)
